Organism: Homo sapiens
Source: DSigDB
Evidence: text mining of abstracts

Genes named with it (66):
- DR1 (down-regulator of transcription 1): PMID 23519972, 21248317, 21753179, 22700809, 21459044, 21431378
- SHBG (sex hormone binding globulin): PMID 20050857, 22356136, 22260937, 23139102, 24879494, 22777902
- IGLL3P (immunoglobulin lambda like polypeptide 3, pseudogene): PMID 20020320, 24375224, 20637153, 23542723, 23299607, 20352622
- DHCR7 (7-dehydrocholesterol reductase): PMID 24005870, 23190755, 23219444, 23837623, 22535976, 22535976
- PLXNA3 (plexin A3): PMID 21270380, 22666546, 22343754, 21143588, 23190899, 22212646
- DIANPH: PMID 22964652, 22990096, 22812250, 20943786, 24719814, 21819735
- CYP2C8 (cytochrome P450 family 2 subfamily C member 8): PMID 23736055, 20193763, 24019477, 21916886, 21845364, 22968766
- FGF23 (fibroblast growth factor 23): PMID 23024219, 23128114, 22621970, 22621970, 24119850, 24119850
- TNFSF11 (TNF superfamily member 11): PMID 20156263, 20156263, 20731767, 22388612, 21777017, 19709134
- NDUFA2 (NADH:ubiquinone oxidoreductase subunit A2): PMID 23923049, 24825871, 23988791, 24947635, 23974111
- SRM (spermidine synthase): PMID 20881084, 23978484, 22536760, 20712915, 22533908, 22925701
- IFNG (interferon gamma): PMID 23331510, 24353633, 24198585, 19797128, 20122848
- MRS2 (magnesium transporter MRS2): PMID 22068245, 20175051, 21287159, 22332088, 20516202, 22488969
- VEGFA (vascular endothelial growth factor A): PMID 21986503, 20807842, 23941558, 23468072, 22677566
- ICAM1 (intercellular adhesion molecule 1): PMID 23618499, 23618499, 23150690, 21873558, 21685543, 22555877
- DLD (dihydrolipoamide dehydrogenase): PMID 22068871, 23781303, 23123579, 24189972, 20112402, 24083392
- VDR (vitamin D receptor): PMID 22193171, 22020957, 22373722, 22125685, 22040926, 22596255
- SOST (sclerostin): PMID 24687526, 23823821, 21613383, 23221033, 22399511, 22525978
- BTF3P11 (basic transcription factor 3 pseudogene 11): PMID 21711256, 20731767, 24073717, 19784545, 20820131, 22971655
- PNPLA3 (patatin like domain 3, 1-acylglycerol-3-phosphate O-acyltransferase): PMID 21760630, 21402748, 20820131, 24435517, 22575616, 22410810
- TNF (tumor necrosis factor): PMID 22488969, 23974451, 20103775, 20103775, 21270359, 22366634
- MTR (5-methyltetrahydrofolate-homocysteine methyltransferase): PMID 23170011, 23549431, 24192216, 20427749, 21300969, 21400196
- KRT6B (keratin 6B): PMID 19900174, 23604494, 22502796, 23651836, 23673463, 23246689
- ESR1 (estrogen receptor 1): PMID 23526380, 21569367, 21386992, 21917422, 22480149, 22801352
- SIL1 (SIL1 nucleotide exchange factor): PMID 22048968, 23856820, 20936403, 21411547, 24385749, 24385749
- OPTN (optineurin): PMID 25089904, 23364629, 20007751, 23342375, 23342375, 24628365
- IGF1 (insulin like growth factor 1): PMID 21443813, 22071023, 22218778, 21611972, 24005315, 23754696
- ACE (angiotensin I converting enzyme): PMID 23595876, 22222338, 23493435, 22170799, 23226566, 22383747
- AGT (angiotensinogen): PMID 20351344, 21124341, 23645099, 22841398, 22539586, 24489266
- NADSYN1 (NAD synthetase 1): PMID 24642724, 23983240, 22390397, 22785457, 24596595, 21972121
- RAPGEF5 (Rap guanine nucleotide exchange factor 5): PMID 21836148, 23129826, 22076875, 22926340, 20872152, 22538635
- CEACAM1 (CEA cell adhesion molecule 1): PMID 23775420, 19436930, 22319032, 22354408, 21159838, 22750015
- ALB (albumin): PMID 20473599, 20448438, 22648653, 23627369, 21645429, 20601288
- ASRGL1 (asparaginase and isoaspartyl peptidase 1): PMID 24036688, 21985813, 20398760, 23298834, 23582422, 23737138
- NANS (N-acetylneuraminate synthase): PMID 21310302, 24920985, 21331294, 22221438, 24338934
- IL10 (interleukin 10): PMID 23292315, 20381849, 20381849, 22502796, 24606079, 24327720
- CST3 (cystatin C): PMID 23176113, 22652526, 23525828, 24311704, 23758910
- CYP2R1 (cytochrome P450 family 2 subfamily R member 1): PMID 24019477, 24019477, 23935129, 23047203, 23377224, 24005870
- CYREN (cell cycle regulator of NHEJ): PMID 23281306, 24436348, 24846449, 20173152, 22316314, 22362918
- IDS (iduronate 2-sulfatase): PMID 20658560, 23015273, 20302933, 24473373, 22086883
- HSD11B1 (hydroxysteroid 11-beta dehydrogenase 1): PMID 21367931, 23560705, 22877974, 24790601, 21454797, 20392893
- FOXP3 (forkhead box P3): PMID 21850024, 21481021, 23062388, 20684175, 20800785
- INS (insulin): PMID 23299837, 24819314, 22494925, 23093338, 22238280, 22352447
- IGFBP1 (insulin like growth factor binding protein 1): PMID 20962027, 24284444, 23818239, 20024591, 23139102, 22933540
- CASR (calcium sensing receptor): PMID 22332088, 23764372, 22278364, 21986511, 19839774, 20150282
- IL6 (interleukin 6): PMID 23601216, 24800209, 22156439, 21884781, 22228250, 22349668
- DDR2 (discoidin domain receptor tyrosine kinase 2): PMID 24470103, 23460889, 20798257, 22886720, 22886720
- IGFBP3 (insulin like growth factor binding protein 3): PMID 22216097, 23553157, 21611972, 21611972, 23109222, 22154432
- CFDP1 (chromatin remodeling protein CFDP1): PMID 23379989, 24019477, 24687526, 21811293, 22525978, 21431857
- LEP (leptin): PMID 25070319, 24741457, 20804516, 23712984, 24399210, 21893223
- PITX1 (paired like homeodomain 1): PMID 23029606, 23318705, 21784451, 21547097, 22879630, 22586483
- IGLL1 (immunoglobulin lambda like polypeptide 1): PMID 20089782, 24009930, 22261577, 22086883, 22398826, 21993390
- LRP2 (LDL receptor related protein 2): PMID 23825120, 20876762, 20943786, 24576880, 23677864, 23150009
- KL (klotho): PMID 21474560, 23128114, 23180879, 23129826, 24051078, 24039882
- IL27 (interleukin 27): PMID 20331450, 22486751, 24313624, 24451309, 24451309, 23818717
- CYP24A1 (cytochrome P450 family 24 subfamily A member 1): PMID 22213329, 22648713, 23465502, 23128114, 23850962, 20398751
- IGLL2P (immunoglobulin lambda like polypeptide 2, pseudogene): PMID 21071468, 23778416, 24368437, 22188740, 22441183, 23556437
- CD4 (CD4 molecule): PMID 22918157, 21820130, 21850024, 24798231, 21978287, 23619601
- CYGB (cytoglobin): PMID 20595682, 21610497, 22210453, 19966181, 24113891, 23849849
- CD8A (CD8 subunit alpha): PMID 22695134, 24247327, 24727903, 22592096, 22584760
- IL4 (interleukin 4): PMID 22949664, 23595134, 24198585, 23797532, 22686937, 20122848
- BEST1 (bestrophin 1): PMID 21332187, 22338929, 24667179, 20594548, 22472471, 23047203
- HBB (hemoglobin subunit beta): PMID 20448438, 20352222, 24015265, 24112861, 22337915, 21325459
- HSD17B4 (hydroxysteroid 17-beta dehydrogenase 4): PMID 20206693, 22213314, 24987416, 22247500, 22247500, 24131546
- PTH (parathyroid hormone): PMID 22147209, 19674052, 21525968, 20205167, 23386642, 20685862
- IL13 (interleukin 13): PMID 24003384, 23204497, 24467227, 21855975, 24125140, 24388009

Compound: Calcifediol
